RUNX1 (Homo sapiens): relations recorded in curated interaction databases

RUNX1 interacts with ABCA2 (IntAct) [PMID 35914814]; ABHD14A (IntAct) [PMID 35914814]; ACP3 (HPRD) [PMID 15174051]; ACTB (BioGRID) [PMID 28533407]; ACTL6A (BioGRID) [PMID 28533407]; AGTPBP1 (IntAct) [PMID 35914814]; ALKBH6 (IntAct) [PMID 35914814]; APEH (IntAct) [PMID 35914814]; APEX1 (BioGRID) [PMID 28986522]; APOA1 (HPRD) [PMID 15174051]; APOL1 (HPRD) [PMID 15174051]; AR (HPRD) [PMID 10521447]; ARGLU1 (IntAct) [PMID 35914814]; ARID1A (BioGRID) [PMID 28533407]; ARID3A (BioGRID) [PMID 28533407]; ARID5B (IntAct) [PMID 35914814]; ASH2L (BioGRID) [PMID 28533407]; ASXL2 (BioGRID) [PMID 11742995, 15331439]; ATF1 (BioGRID) [PMID 28533407]; ATP13A1 (IntAct) [PMID 35914814]; B4GAT1 (IntAct) [PMID 35914814]; BAG3 (IntAct/BioGRID) [PMID 32296183]; BAG4 (IntAct/BioGRID) [PMID 32296183]; BAZ1B (HPRD) [PMID 15174051]; BCL11B (DIP) [PMID 19497860].
RUNX1 interacts with BMI1 (IntAct) [PMID 34316702]; BRD9 (BioGRID) [PMID 28533407]; BTBD2 (IntAct) [PMID 35914814]; BTF3 (BioGRID) [PMID 33644029]; C3 (HPRD) [PMID 15174051]; CBFA2T2 (BioGRID/HPRD) [PMID 9447981, 10675041, 22498736]; CBFA2T3 (DIP/BioGRID/HPRD) [PMID 14703694, 19497860, 22498736, 26593974, 28533407]; CBFB (BIND/IntAct/DIP/BioGRID/HPRD) [PMID 2845103, 9751710, 10856244, 11276260, 11742995, 14729951 and 15 more]; CCND1 (HPRD) [PMID 16287839]; CCND2 (HPRD) [PMID 16287839]; CCND3 (HPRD) [PMID 16287839]; CCNK (IntAct/BioGRID) [PMID 28533407, 32296183]; CDC16 (BioGRID) [PMID 28533407]; CDK1 (BioGRID) [PMID 21059642]; CDK6 (IntAct/BioGRID/HPRD) [PMID 17431401, 25241761]; CDKN2AIP (BioGRID) [PMID 28533407]; CEBPA (IntAct/HPRD) [PMID 17431401]; CEBPB (BIND/BioGRID/HPRD) [PMID 8622667, 11375505]; CERCAM (IntAct) [PMID 35914814]; CHD3 (DIP) [PMID 19497860]; CHD4 (DIP) [PMID 19497860]; CIC (BioGRID) [PMID 29844126]; CLIP4 (IntAct) [PMID 35914814]; CLTC (BioGRID) [PMID 28533407]; CNOT3 (IntAct) [PMID 35914814].
RUNX1 interacts with CNRIP1 (IntAct) [PMID 35914814]; COPA (IntAct) [PMID 35914814]; COPRS (BioGRID) [PMID 22193545]; CPSF3 (BioGRID) [PMID 28533407]; CPSF6 (BioGRID) [PMID 28533407]; CREBBP (IntAct/BioGRID) [PMID 15331439, 16917507]; CSF1R (BIND) [PMID 16007221]; CSTF2 (BioGRID) [PMID 28533407]; CSTF2T (BioGRID) [PMID 28533407]; CTBP1 (BioGRID) [PMID 15897867]; CTBP2 (BioGRID) [PMID 17635584, 30585266]; CTNNB1 (BioGRID) [PMID 27684187]; CTPS1 (BioGRID) [PMID 28533407]; CTR9 (HPRD) [PMID 15174051]; DAZAP2 (IntAct) [PMID 35914814]; DCPS (BioGRID) [PMID 29478914]; DDX1 (BioGRID) [PMID 28533407]; DDX17 (BioGRID) [PMID 28533407]; DDX21 (BioGRID) [PMID 28533407]; DDX3X (BioGRID) [PMID 28533407]; DDX41 (BioGRID) [PMID 28533407]; DDX5 (BioGRID) [PMID 28533407]; DHX15 (BioGRID) [PMID 28533407]; DHX36 (BioGRID) [PMID 28533407]; DHX9 (BioGRID) [PMID 28533407].
RUNX1 interacts with DMBT1 (BioGRID) [PMID 28533407]; DNAJA3 (BioGRID) [PMID 28533407]; DNAJB11 (BioGRID) [PMID 28533407]; DNMT1 (BioGRID) [PMID 15735013, 28533407]; DPF2 (BioGRID) [PMID 28533407]; DPYSL2 (BioGRID) [PMID 28533407]; DTX2 (BioGRID) [PMID 28536267]; DYNLL1 (BioGRID) [PMID 28533407]; DZIP3 (BioGRID) [PMID 28536267]; EEF1A1 (BioGRID) [PMID 28533407]; EEF1A2 (BioGRID) [PMID 28533407]; EEF2 (IntAct) [PMID 35914814]; EIF3A (BioGRID) [PMID 28533407]; EIF3G (BioGRID) [PMID 28533407]; EIF4A2 (BioGRID) [PMID 28533407]; ELAVL1 (BioGRID) [PMID 19322201]; ELF1 (BioGRID) [PMID 10207087]; ELF2 (IntAct/BioGRID/HPRD) [PMID 10207087, 14970218]; ELF4 (IntAct/BioGRID/HPRD) [PMID 10207087, 14970218]; EMG1 (BioGRID) [PMID 28533407]; EP300 (IntAct/BioGRID/HPRD) [PMID 14752096, 16917507]; ETV6 (BioGRID) [PMID 10455134]; EWSR1 (BioGRID) [PMID 28533407]; EZR (BioGRID) [PMID 28533407]; FAF1 (BioGRID) [PMID 28533407].
RUNX1 interacts with FAM222B (IntAct/BioGRID) [PMID 32296183]; FANCD2 (BioGRID) [PMID 25066130]; FBXO17 (IntAct/BioGRID) [PMID 32296183]; FBXW12 (BioGRID) [PMID 33961781]; FERMT3 (BioGRID) [PMID 28533407]; FHL2 (BioGRID) [PMID 18768464]; FIP1L1 (BioGRID) [PMID 28533407]; FN1 (HPRD) [PMID 15174051]; FOS (BioGRID/HPRD) [PMID 11274169, 11641401]; FOXC1 (BioGRID) [PMID 34551306]; FOXF2 (BioGRID) [PMID 33961781]; FOXP1 (BioGRID) [PMID 10455134]; FOXP3 (IntAct/DIP/BioGRID/HPRD) [PMID 17377532]; FOXRED1 (IntAct) [PMID 35914814]; FUBP1 (BioGRID) [PMID 28533407]; FUS (BioGRID) [PMID 28533407]; GATAD2A (BioGRID) [PMID 28533407]; GATAD2B (BioGRID) [PMID 28533407]; GCC1 (IntAct/BioGRID) [PMID 32296183]; GDI1 (IntAct) [PMID 35914814]; GMPS (BioGRID) [PMID 28533407]; GPR55 (BioGRID) [PMID 33961781]; GRHL1 (IntAct) [PMID 35013237]; GSK3A (IntAct/BioGRID) [PMID 30824926]; GTPBP6 (IntAct) [PMID 35914814].
RUNX1 interacts with H4C1 (BioGRID) [PMID 30804502]; H4C11 (BioGRID) [PMID 30804502]; H4C12 (BioGRID) [PMID 30804502]; H4C13 (BioGRID) [PMID 30804502]; H4C14 (BioGRID) [PMID 30804502]; H4C15 (BioGRID) [PMID 30804502]; H4C16 (BioGRID) [PMID 30804502]; H4C2 (BioGRID) [PMID 30804502]; H4C3 (BioGRID) [PMID 30804502]; H4C4 (BioGRID) [PMID 30804502]; H4C5 (BioGRID) [PMID 30804502]; H4C6 (BioGRID) [PMID 30804502]; H4C8 (BioGRID) [PMID 30804502]; H4C9 (BioGRID) [PMID 30804502]; HDAC1 (DIP/BioGRID) [PMID 16652147, 19497860, 21059642, 22498736, 26598521]; HDAC11 (IntAct/BioGRID) [PMID 23752268]; HDAC2 (DIP/BioGRID) [PMID 18073335, 19497860, 22498736]; HDAC3 (BioGRID) [PMID 16652147, 21059642, 26598521]; HGS (IntAct/BioGRID) [PMID 32296183]; HIC2 (BioGRID) [PMID 28533407]; HIF1A (BioGRID) [PMID 17684492]; HIPK1 (HPRD) [PMID 16917507]; HIPK2 (IntAct/BioGRID/HPRD) [PMID 16917507]; HLA-DMA (BioGRID) [PMID 22498736]; HLA-DRB1 (IntAct) [PMID 35914814].
RUNX1 interacts with HMGA2 (IntAct) [PMID 29391048]; HMGXB3 (BIND) [PMID 16007221]; HNRNPH1 (BioGRID) [PMID 26760575, 28533407]; HNRNPM (BioGRID) [PMID 28533407]; HNRNPR (BioGRID) [PMID 28533407]; HNRNPU (BioGRID) [PMID 28533407]; HSPA1A (BioGRID) [PMID 28533407]; HSPA1B (BioGRID) [PMID 28533407]; HSPA2 (BioGRID) [PMID 28533407]; HSPA5 (BioGRID) [PMID 28533407]; HSPA7 (BioGRID) [PMID 28533407]; HSPA8 (BioGRID) [PMID 28533407]; HSPA9 (BioGRID) [PMID 28533407]; IDS (IntAct) [PMID 35914814]; IFNG (IntAct) [PMID 17377532]; IGF2BP1 (BioGRID) [PMID 28533407]; IGHG1 (HPRD) [PMID 15174051]; IGHM (IntAct/HPRD) [PMID 15174051]; IGKC (HPRD) [PMID 15174051]; IKZF1 (BioGRID) [PMID 30760870]; IKZF3 (BioGRID) [PMID 30760870]; IL2 (IntAct) [PMID 17377532, 22253733]; INTS10 (BioGRID) [PMID 28533407]; INTS9 (BioGRID) [PMID 28533407]; JUN (BioGRID/HPRD) [PMID 11274169, 11641401].
RUNX1 interacts with KAT6A (BioGRID/HPRD) [PMID 11742995, 15331439, 16702405]; KAT6B (BioGRID/HPRD) [PMID 11965546]; KDM1A (DIP) [PMID 19497860]; KHSRP (BioGRID) [PMID 28533407]; KIF2B (BioGRID) [PMID 28533407]; KLF6 (BioGRID) [PMID 24130502]; KMT2A (BioGRID) [PMID 22012064]; KRT1 (HPRD) [PMID 15174051]; KRT9 (HPRD) [PMID 15174051]; LARP7 (BioGRID) [PMID 28533407]; LCP1 (BioGRID) [PMID 28533407]; LDB1 (DIP) [PMID 19497860]; LGALS3BP (BioGRID) [PMID 20236534]; LMNA (BioGRID) [PMID 28533407]; LMNB1 (BioGRID) [PMID 28533407]; LRRC40 (BioGRID) [PMID 28533407]; LRWD1 (BioGRID) [PMID 28533407]; LYL1 (DIP) [PMID 19497860]; MAD2L2 (IntAct/BioGRID) [PMID 29656893]; MAGI3 (IntAct) [PMID 35914814]; MAPK1 (BioGRID) [PMID 22253733]; ME3 (IntAct) [PMID 35914814]; MED1 (BioGRID) [PMID 28533407]; MED12 (BioGRID) [PMID 28533407]; MED16 (BioGRID) [PMID 28533407].
RUNX1 interacts with MED17 (BioGRID) [PMID 28533407]; MED26 (BioGRID) [PMID 28533407]; MEN1 (BioGRID) [PMID 28533407]; METTL26 (IntAct) [PMID 35914814]; MLLT1 (BioGRID) [PMID 28533407]; MPPED2 (IntAct) [PMID 35914814]; MSTO1 (IntAct) [PMID 35914814]; MTA2 (BioGRID) [PMID 28533407]; MYC (IntAct/BioGRID) [PMID 21150319, 29467282]; MYOD1 (BioGRID) [PMID 20195544]; NAAA (BioGRID) [PMID 33961781]; NCOR1 (IntAct/BioGRID) [PMID 10882117, 17560331]; NCOR2 (IntAct/BioGRID/HPRD) [PMID 16042694, 17560331]; NDC80 (BioGRID) [PMID 28533407]; NDST1 (IntAct) [PMID 35914814]; NEDD4 (BioGRID) [PMID 28536267]; NELFB (BioGRID) [PMID 28533407]; NFATC1 (BioGRID) [PMID 27637333]; NFATC2 (BioGRID) [PMID 27637333]; NFKBID (IntAct/BioGRID) [PMID 32296183]; NKX2-1 (BioGRID) [PMID 28192407]; NONO (BioGRID) [PMID 28533407]; NOP56 (BioGRID) [PMID 28533407]; NOTCH1 (IntAct/BioGRID) [PMID 23022380]; NPM1 (BioGRID) [PMID 18073335].
RUNX1 interacts with NR4A2 (BioGRID) [PMID 21468021]; NUP85 (BioGRID) [PMID 28533407]; OLFM1 (IntAct) [PMID 35914814]; OLIG3 (IntAct/BioGRID) [PMID 32296183]; OR5H6 (HPRD) [PMID 15174051]; ORC2 (BioGRID) [PMID 28533407]; PABPC1 (BioGRID) [PMID 28533407]; PABPC4 (BioGRID) [PMID 28533407]; PAPPA (HPRD) [PMID 15174051]; PAX5 (BioGRID/HPRD) [PMID 10455134]; PAXIP1 (BioGRID) [PMID 28533407]; PICK1 (IntAct) [PMID 35914814]; PKD1 (IntAct) [PMID 35914814]; PLEKHB1 (IntAct) [PMID 35914814]; PLEKHB2 (IntAct) [PMID 35914814]; PML (BioGRID) [PMID 15331439, 18073335]; PPP3CB (IntAct) [PMID 35914814]; PRDM4 (IntAct) [PMID 35914814]; PRMT1 (BioGRID) [PMID 22498736]; PRMT5 (BioGRID) [PMID 28533407]; PRRC2A (IntAct) [PMID 35914814]; PSIP1 (BioGRID) [PMID 28533407]; PSMB4 (IntAct) [PMID 35914814]; PSPC1 (BioGRID) [PMID 28533407]; RAD18 (BioGRID) [PMID 28533407].
RUNX1 interacts with RAG1 (BioGRID) [PMID 25135298]; RANGAP1 (BioGRID) [PMID 28533407]; RARA (BioGRID) [PMID 18073335]; RARS1 (BioGRID) [PMID 28533407]; RB1 (DIP) [PMID 19497860]; RBBP5 (BioGRID) [PMID 28533407]; RBFOX3 (IntAct) [PMID 35914814]; RBM14 (BioGRID) [PMID 19585539, 28533407]; RBM39 (BioGRID) [PMID 28533407]; RCOR1 (DIP) [PMID 19497860]; RNF38 (BioGRID) [PMID 28536267]; RNF44 (BioGRID) [PMID 28536267]; RPA1 (BioGRID) [PMID 28533407]; RPAP2 (BioGRID) [PMID 28533407]; RUNX1T1 (BioGRID) [PMID 10882117, 22498736]; RUNX2 (BioGRID) [PMID 33961781]; SEC31B (IntAct) [PMID 35914814]; SF1 (BioGRID) [PMID 28533407]; SF3B2 (BioGRID) [PMID 28533407]; SF3B3 (BioGRID) [PMID 28533407]; SFPQ (BioGRID) [PMID 28533407]; SIAH1 (BioGRID) [PMID 18073335]; SIN3A (BioGRID) [PMID 14729951]; SMAD1 (BioGRID) [PMID 10531362]; SMAD2 (BioGRID) [PMID 10531362].
RUNX1 interacts with SMAD3 (BioGRID) [PMID 10531362, 15897867]; SMAD5 (BioGRID) [PMID 10531362]; SMARCA4 (BioGRID) [PMID 20506188, 28533407]; SMARCB1 (BioGRID) [PMID 20506188]; SMARCC1 (BioGRID) [PMID 20506188, 28533407]; SMARCC2 (BioGRID) [PMID 28533407]; SMARCD1 (BioGRID) [PMID 28533407]; SNRNP70 (IntAct/BioGRID) [PMID 28533407, 35914814]; SNRPC (IntAct/BioGRID) [PMID 32296183]; SNRPD1 (BioGRID) [PMID 28533407]; SNX9 (BioGRID) [PMID 28533407]; SOX2 (IntAct/BioGRID) [PMID 23667531]; SP1 (IntAct) [PMID 18519037]; SPEN (BioGRID) [PMID 18332109]; SPI1 (BioGRID) [PMID 10207087]; SRP68 (BioGRID) [PMID 28533407]; SSBP2 (DIP) [PMID 19497860]; SSBP3 (DIP) [PMID 19497860]; STUB1 (BioGRID) [PMID 19524548, 28536267]; SULT4A1 (IntAct) [PMID 35914814]; SUV39H1 (BioGRID/HPRD) [PMID 12917624, 16652147]; SYNCRIP (BioGRID) [PMID 28533407]; TAF15 (BioGRID) [PMID 28533407]; TAFAZZIN (HPRD) [PMID 11118213]; TAL1 (IntAct/DIP/BioGRID) [PMID 19497860, 21179004].
RUNX1 interacts with TCERG1 (IntAct) [PMID 35914814]; TCF12 (DIP/BioGRID) [PMID 15333839, 19497860]; TCF3 (DIP/BioGRID) [PMID 15333839, 19497860, 28533407]; TEAD2 (IntAct/BioGRID) [PMID 32296183]; TEAD4 (IntAct/BioGRID) [PMID 32296183]; TEKT5 (IntAct/BioGRID) [PMID 32296183]; TFRC (BioGRID) [PMID 28533407]; TIAM1 (HPRD) [PMID 15174051]; TKT (BioGRID) [PMID 28533407]; TLE1 (BIND/IntAct/BioGRID/HPRD) [PMID 9751710]; TLE2 (HPRD) [PMID 10825294]; TLE3 (BioGRID) [PMID 34551306, 37689310]; TLE5 (BioGRID) [PMID 10825294]; TMEM222 (IntAct) [PMID 35914814]; TNIP2 (BioGRID) [PMID 27609421]; TOLLIP (IntAct) [PMID 35914814]; TRAF6 (BioGRID) [PMID 18768464]; TRAP1 (BioGRID) [PMID 28533407]; TRIM25 (BioGRID) [PMID 28533407]; TRIM33 (IntAct/BioGRID) [PMID 20603019]; TRIM5 (BioGRID) [PMID 28536267]; TUBA1B (IntAct/BioGRID) [PMID 28533407, 35914814]; TUBB2A (BioGRID) [PMID 28533407]; U2SURP (BioGRID) [PMID 28533407]; UBE2L6 (BioGRID) [PMID 18073335].
RUNX1 interacts with UBP1 (BioGRID) [PMID 28533407]; UHRF2 (BioGRID) [PMID 28536267]; UROD (IntAct) [PMID 35914814]; USP39 (BioGRID) [PMID 28533407]; UXT (BioGRID) [PMID 17635584]; VDR (BioGRID) [PMID 12460926]; VIRMA (BioGRID) [PMID 29507755]; VPS37C (IntAct/BioGRID) [PMID 32296183]; VPS39 (IntAct) [PMID 35914814]; WBP2 (IntAct) [PMID 35914814]; WDCP (BioGRID) [PMID 28533407]; WDR76 (BioGRID) [PMID 28533407]; WWP1 (BioGRID) [PMID 28536267]; WWTR1 (IntAct/HPRD) [PMID 11118213]; XCL1 (IntAct) [PMID 33179750]; XCL2 (IntAct) [PMID 33179750]; XRCC6 (BioGRID) [PMID 28533407]; XRN2 (BioGRID) [PMID 28533407]; YAP1 (IntAct/BioGRID/HPRD) [PMID 10228168, 18280240, 18701449, 25283809]; YTHDC1 (BioGRID) [PMID 34048709]; ZMYM4 (IntAct) [PMID 35914814]; ZNF131 (BioGRID) [PMID 26841866]; ZNF326 (BioGRID) [PMID 28533407]; ZNF521 (BioGRID) [PMID 10455134].
RUNX1 is in a complex with CBFB (CORUM) [PMID 11276260, 22193545]; COPRS (CORUM) [PMID 22193545]; EP300 (CORUM) [PMID 16917507]; HIPK2 (CORUM) [PMID 16917507]; PRMT5 (CORUM) [PMID 22193545].